GO term: Ragulator complex
Species: Schizosaccharomyces pombe
Database: Gene Ontology annotations
Description: A vacuolar membrane-anchored guanine nucleotide exchange factor (GEF) complex for the Rag GTPases (Gtr1-Gtr2 GTPase complex GO:1990131) in TORC1 signaling pathway. In human, Ragulator is comprised of the membrane anchor subunit LAMTOR1 (Meh1p in S. cerevisiae, Lam1 in S. pombe), a GEF subunit LAMTOR2 ( Slm4 in S. cerevisiae , Lam2 in S. pombe ) , LAMTOR3 (no S. cerevisiae ortholog identified, Lam3 in S. pombe) , LAMTOR4 (no S. cerevisiae ortholog identified, Lam4 in S. pombe), and LAMTOR5 (no S. cerevisiae or S. pombe ortholog identified).
Identifier: GO:0071986
Synonyms: MAPKSP1/ROBLD3/C11orf59 complex; Rag GEF
Parent terms: is a guanyl-nucleotide exchange factor complex; is a membrane protein complex; part of vacuolar membrane
Aspect: cellular component
Evidence codes: IBA biological aspect of ancestor; IMP mutant phenotype; IPI physical interaction

Genes annotated directly (4):
- lam2 (guanyl-nucleotide exchange factor Lam2): part of, IPI with gtr1 PMID:27227887; IMP PMID:29199950; IPI PMID:29199950; IPI with lam1 PMID:29199950; 1 more
- lam3 (Ragulator complex subunit Lam3): part of, IMP PMID:29199950; IPI PMID:29199950; IPI with lam2 PMID:29199950
- lam1 (Ragulator-Rag complex subunit Lam1): part of, IMP PMID:29199950; IPI PMID:29199950; IPI with lam2 PMID:29199950
- lam4 (Ragulator-Rag complex subunit Lam4): part of, IMP PMID:29199950; IPI PMID:29199950; IPI with lam2 PMID:29199950
